# amylo-alpha-1,6-glucosidase activity

Organism: Candida albicans SC5314
Source: Gene Ontology annotations
Aspect: molecular function
Evidence codes: IBA biological aspect of ancestor; IMP mutant phenotype; NAS non-traceable author statement

Catalysis of the hydrolysis of (1->6)-alpha-D-glucosidic branch linkages in glycogen phosphorylase limit dextrin. Limit dextrin is the highly branched core that remains after exhaustive treatment of glycogen with glycogen phosphorylase. It is formed because these enzymes cannot hydrolyze the (1->6) glycosidic linkages present.

Genes annotated directly (1):
- GDB1 (bifunctional 4-alpha-glucanotransferase/amylo-alpha-1,6-glucosidase): enables, NAS PMID:12397174; IMP PMID:36840583; IBA

Identifier: GO:0004135
Synonyms: amylo-1,6-glucosidase activity
Parent terms: is a alpha-glucosidase activity
